dengue disease
Drosophila melanogaster, Alliance of Genome Resources disease annotations

A viral infectious disease that results in infection, has material basis in Dengue virus (Orthoflavivirus denguei), which are transmitted by Aedes mosquito bite. The infection has symptom fever, has symptom severe headache, has symptom severe pain behind the eyes, has symptom joint pain, has symptom muscle and bone pain, has symptom rash, and has symptom mild bleeding.

Identifier: DOID:12205
Synonyms: Break Bone Fever; Breakbone Fever; Classical Dengue; Classical Dengue Fever; classic dengue; dengue
Parent terms: is a Flavivirus Infections; is a Viral Hemorrhagic Fevers; is a Arbovirus Infections
Child terms with annotated genes: dengue hemorrhagic fever (5)
Evidence codes: IEA electronic annotation

Associated genes (4):
- CG14866 (uncharacterized protein): implicated via orthology, IEA based on CD209 (Hsa)
- lectin-24A (lectin-24A): implicated via orthology, IEA based on CD209 (Hsa)
- lectin-46Cb (lectin-46Cb): implicated via orthology, IEA based on CD209 (Hsa)
- tfc (triforce): implicated via orthology, IEA based on CD209 (Hsa)

Further genes annotated to more specific terms (1):
- SerT (Serotonin transporter)
